Organism: Saccharomyces cerevisiae S288C
Source: Gene Ontology annotations
Aspect: molecular function
Evidence codes: IBA biological aspect of ancestor; IDA direct assay; IEA electronic annotation; IMP mutant phenotype; RCA reviewed computational analysis

Genes annotated directly (1):
- ADE1: enables, IDA PMID:1756975; IMP PMID:5767024; IMP PMID:5767025; IEA; 5 more

GO term: phosphoribosylaminoimidazolesuccinocarboxamide synthase activity
Catalysis of the reaction: 5-amino-1-(5-phospho-D-ribosyl)imidazole-4-carboxylate + L-aspartate + ATP = (2S)-2-[5-amino-1-(5-phospho-beta-D-ribosyl)imidazole-4-carboxamido]succinate + ADP + 2 H+ + phosphate.
Identifier: GO:0004639
Parent terms: is a acid-amino acid ligase activity
